# phosphatidylinositol 3-kinase signaling

Organism: Danio rerio
Source: FishEnrichr library Phenotype GeneRIF Predicted zscore
Set type: genes predicted for the term from their co-expression with genes already linked to it

Genes (29):
- pdgfrb (platelet-derived growth factor receptor, beta polypeptide)
- sim1a (SIM bHLH transcription factor 1a)
- cobl (cordon-bleu WH2 repeat protein)
- ldb2a (LIM domain binding 2a)
- clcn2b (chloride voltage-gated channel 2b)
- cldn15lb (claudin 15-like b)
- bhlhe40 (basic helix-loop-helix family, member e40)
- smad3a (SMAD family member 3a)
- shbg (sex hormone-binding globulin)
- abrab (actin binding Rho activating protein b)
- esr2b (estrogen receptor 2b)
- mul2 (mitochondrial E3 ubiquitin protein ligase 2)
- soat2 (sterol O-acyltransferase 2)
- leg1.2 (liver-enriched gene 1, tandem duplicate 2)
- dio1 (iodothyronine deiodinase 1)
- dio2 (iodothyronine deiodinase 2)
- scube1 (signal peptide, CUB domain, EGF-like 1)
- hsp90aa1.2 (heat shock protein 90 alpha family class A member 1, tandem duplicate 2)
- f10 (coagulation factor X)
- opn4.1 (opsin 4.1)
- jag1b (jagged canonical Notch ligand 1b)
- leg1.1 (liver-enriched gene 1, tandem duplicate 1)
- ttpa (tocopherol (alpha) transfer protein)
- pcdh15a (protocadherin-related 15a)
- tgfb1a (transforming growth factor, beta 1a)
- gcgrb (glucagon receptor b)
- mtf1 (metal-regulatory transcription factor 1)
- myo5b (myosin VB)
- rdh1 (retinol dehydrogenase 1)
